Disease: hyperphosphatasia with impaired intellectual development syndrome 2
Species: Xenopus tropicalis
Database: Alliance of Genome Resources disease annotations
Description: A hyperphosphatasia with impaired intellectual development syndrome that has material basis in compound heterozygous mutation in the PIGO gene on chromosome 9p13.
Identifier: DOID:0070434
Synonyms: GLYCOSYLPHOSPHATIDYLINOSITOL BIOSYNTHESIS DEFECT 6; GPIBD6; HPMRS2; HYPERPHOSPHATASIA WITH INTELLECTUAL DISABILITY SYNDROME 2; Hyperphosphatasia with Mental Retardation Syndrome 2; PIGO-RELATED CONDITION
Parent terms: is a hyperphosphatasia with impaired intellectual development syndrome
Evidence codes: IEA electronic annotation

Associated genes (1):
- pigo (phosphatidylinositol glycan anchor biosynthesis class O): implicated via orthology, IEA based on PIGO (Hsa)
